Organism: Homo sapiens
Source: Harmonizome dataset GeneRIF Biological Term Annotations
Set type: biological term
Association: gene-biological term associations from literature-supported statements describing functions of genes
Measurement: association by literature curation

Genes (15):
AKT1, AREG, CST6, EGF, EGFR, ERBB2, ERBB3, ERBB4, ESR1, HBEGF, NRG1, NRG4, PGR, PTEN, WWP1

Gene set: her4
